# Mild postnatal growth retardation

Organism: Homo sapiens
Source: DisGeNET, all sources
Class: Finding

Score 0.1 to 0.3 (6):
IGFALS PRKAR1A ADAMTS3 FAT4 CDAN1 CCBE1

UMLS: C1835580
